immunodeficiency 26
Homo sapiens, Rat Genome Database disease ontology annotations

A severe combined immunodeficiency characterized by virtually absent peripheral B and T cells but normal numbers of NK cells, complete block in B-cell differentiation, and a defect in slow repair of DNA double-strand breaks in fibroblasts, that has material basis in homozygous or compound heterozygous mutation in the PRKDC gene on chromosome 8q11.21.

Identifier: DOID:0111961
Synonyms: IMD26; immunodeficiency 26 with or without neurologic abnormalities; PRKDC-related condition; SCID due to DNA-PKcs deficiency; severe combined immunodeficiency due to DNA-PKcs deficiency
Parent terms: is a autosomal recessive disease; is a severe combined immunodeficiency; is a Neurologic Manifestations
Evidence codes: IAGP association of genotype and phenotype

Genes annotated directly (1):
- PRKDC (protein kinase, DNA-activated, catalytic subunit): IAGP from ClinVar; IAGP from OMIM; IAGP from ClinVar PMID:16199547; 7 more
